Organism: Homo sapiens
Source: Enrichr library Azimuth 2023
Set type: marker genes of a cell type
Resource: https://azimuth.hubmapconsortium.org/

Genes (9):
- ASCL1 (achaete-scute family bHLH transcription factor 1)
- GHRL (ghrelin and obestatin prepropeptide)
- HEPACAM2 (HEPACAM family member 2)
- IGFBP5 (insulin like growth factor binding protein 5)
- NKAIN2 (sodium/potassium transporting ATPase interacting 2)
- NRG1 (neuregulin 1)
- RALYL (RALY RNA binding protein like)
- SEC11C (SEC11 homolog C, signal peptidase complex subunit)
- TFF3 (trefoil factor 3)

Set: Fetal Development-L2-Lung-Neuroendocrine Cells
